PMC6433939 F1
Homo sapiens, Enrichr library PFOCR Pathways 2023

Study: PMC6433939
Set type: genes read from a pathway figure of a published paper
Resource: https://pfocr.wikipathways.org/

Genes (10):
- PPARA (peroxisome proliferator activated receptor alpha)
- HNF4A (hepatocyte nuclear factor 4 alpha)
- MTTP (microsomal triglyceride transfer protein)
- PTEN (phosphatase and tensin homolog)
- SMAD2 (SMAD family member 2)
- SMAD3 (SMAD family member 3)
- KLF6 (KLF transcription factor 6)
- PER2 (period circadian regulator 2)
- ACTA2 (actin alpha 2, smooth muscle)
- PLP2 (proteolipid protein 2)
